GO0043566 structure specific dna binding
Homo sapiens, miEAA, miRWalk GO mature

microRNAs (13):
- hsa-let-7b-5p
- hsa-miR-1226-3p
- hsa-miR-186-5p
- hsa-miR-192-5p
- hsa-miR-193b-3p
- hsa-miR-21-5p
- hsa-miR-296-3p
- hsa-miR-29a-3p
- hsa-miR-29b-3p
- hsa-miR-454-3p
- hsa-miR-7-5p
- hsa-miR-708-5p
- hsa-miR-877-5p
